Disease: mastitis
Species: Rattus norvegicus
Database: Alliance of Genome Resources disease annotations
Description: A breast disease characterized by painful infection of the breast tissue.
Identifier: DOID:10690
Synonyms: breast inflammation; inflammatory breast disease; inflammatory disease of breast
Parent terms: is a breast disease; is a Puerperal Disorders
Evidence codes: IEA electronic annotation; IEP expression pattern

Associated genes (3):
- Tlr9 (toll-like receptor 9): marker, IEP PMID:17321466
- Tlr4 (toll-like receptor 4): marker, IEP PMID:21691936
- Ccl4 (C-C motif chemokine ligand 4): marker via orthology, IEA based on CCL4 (Hsa)
